Organism: Homo sapiens
Source: Probes & Drugs

Targets (11):
- AMPC: biochemical pActivity 5.35
- SCN10A (sodium voltage-gated channel alpha subunit 10): inhibitor
- SCN11A (sodium voltage-gated channel alpha subunit 11): blocker; drug target
- SCN1A (sodium voltage-gated channel alpha subunit 1): biochemical pActivity 5.16
- SCN2A (sodium voltage-gated channel alpha subunit 2): biochemical pActivity 5.16
- SCN3A (sodium voltage-gated channel alpha subunit 3): biochemical pActivity 5.16
- SCN4A (sodium voltage-gated channel alpha subunit 4): blocker; drug target
- SCN5A (sodium voltage-gated channel alpha subunit 5): inhibitor
- SCN7A (sodium voltage-gated channel alpha subunit 7): blocker; drug target
- SCN8A (sodium voltage-gated channel alpha subunit 8): blocker; drug target
- SCN9A (sodium voltage-gated channel alpha subunit 9): blocker; drug target

Compound: HEXYLCAINE
